Relations of Homo sapiens SUCLA2 in MSigDB transcription factor motif sets, through Pathway Commons

SUCLA2 has its expression controlled by ESRRA; RORA; SF1.